Gene set: PMC12103066-FEBS-292-2688-s001.pdf-158-ZNF703_ZNF703
Species: Homo sapiens
Database: Harmonizome dataset Rummagene Transcription Factor Associations 2026
Study: PMC12103066
Set type: transcription factor
Association: gene-transcription factor associations from automated text-mining of biomedical literature
Measurement: association by text-mining

Genes (31):
- MORF4L1 (mortality factor 4 like 1)
- FBL (fibrillarin rRNA 2'-O-methyltransferase)
- SKA3 (spindle and kinetochore associated complex subunit 3)
- RABGGTA (Rab geranylgeranyltransferase subunit alpha)
- ZFAND6 (zinc finger AN1-type containing 6)
- CABIN1 (calcineurin binding protein 1)
- SDCBP (syndecan binding protein)
- DNAJB11 (DnaJ heat shock protein family (Hsp40) member B11)
- GPS1 (G protein pathway suppressor 1)
- PML (PML nuclear body scaffold)
- ATP6V1C1 (ATPase H+ transporting V1 subunit C1)
- OARD1 (O-acyl-ADP-ribose deacylase 1)
- WEE1 (WEE1 G2 checkpoint kinase)
- MCFD2 (multiple coagulation factor deficiency 2, ER cargo receptor complex subunit)
- MAP4K4 (mitogen-activated protein kinase kinase kinase kinase 4)
- PRXL2C (peroxiredoxin like 2C)
- NCBP2 (nuclear cap binding protein subunit 2)
- SDC4 (syndecan 4)
- PMS1 (PMS1 homolog 1, mismatch repair system component)
- PANX1 (pannexin 1)
- EXOC6 (exocyst complex component 6)
- DDOST (dolichyl-diphosphooligosaccharide--protein glycosyltransferase non-catalytic subunit)
- FARP1 (FERM, ARH/RhoGEF and pleckstrin domain protein 1)
- MAPRE1 (microtubule associated protein RP/EB family member 1)
- POLR1D (RNA polymerase I and III subunit D)
- NDUFB5 (NADH:ubiquinone oxidoreductase subunit B5)
- VPS26B (VPS26 retromer complex component B)
- NKRF (NFKB repressing factor)
- NABP2 (nucleic acid binding protein 2)
- PSMD7 (proteasome 26S subunit, non-ATPase 7)
- WAPL (WAPL cohesin release factor)
